Disease: rhizomelic chondrodysplasia punctata
Species: Rattus norvegicus
Database: Alliance of Genome Resources disease annotations
Description: A chondrodysplasia punctata that is characterized by disproportionately short stature primarily affecting the proximal parts of the extremities, a typical facial appearance including a broad nasal bridge, epicanthus, high-arched palate, dysplastic external ears, and micrognathia, congenital contractures, characteristic ocular involvement, dwarfism, and severe mental retardation with spasticity.
Identifier: DOID:2580
Synonyms: chondrodysplasia punctata, rhizomelic form; rhizomelic chondrodysplasia punctatas
Parent terms: is a autosomal recessive disease; is a chondrodysplasia punctata; is a peroxisomal disease
Child terms with annotated genes: rhizomelic chondrodysplasia punctate type 4 (1); rhizomelic chondrodysplasia punctata type 1 (1); rhizomelic chondrodysplasia punctata type 2 (1); rhizomelic chondrodysplasia punctata type 3 (1); rhizomelic chondrodysplasia punctata type 5 (1)
Evidence codes: IEA electronic annotation

Associated genes (1):
- Agps (alkylglycerone phosphate synthase): implicated via orthology, IEA based on AGPS (Hsa)

Further genes annotated to more specific terms (4):
- Pex5 (peroxisomal biogenesis factor 5)
- Gnpat (glyceronephosphate O-acyltransferase)
- Pex7 (peroxisomal biogenesis factor 7)
- Far1 (fatty acyl CoA reductase 1)
